# TG(18:1(11Z)/20:1(11Z)/20:4(5Z,8Z,11Z,14Z))

Organism: Homo sapiens
Source: Harmonizome dataset HMDB Metabolites of Enzymes
Set type: metabolite
Association: protein-metabolite associations by manual literature curation
Measurement: association by literature curation

Genes (34):
- APOA1 (apolipoprotein A1)
- APOA4 (apolipoprotein A4)
- APOA5 (apolipoprotein A5)
- APOB (apolipoprotein B)
- APOC3 (apolipoprotein C3)
- APOE (apolipoprotein E)
- CD36 (CD36 molecule (CD36 blood group))
- CEL (carboxyl ester lipase)
- CES1 (carboxylesterase 1)
- CETP (cholesteryl ester transfer protein)
- CPT1A (carnitine palmitoyltransferase 1A)
- CPT1B (carnitine palmitoyltransferase 1B)
- CPT2 (carnitine palmitoyltransferase 2)
- DGAT1 (diacylglycerol O-acyltransferase 1)
- DGAT2 (diacylglycerol O-acyltransferase 2)
- LIPA (lipase A, lysosomal acid type)
- LIPC (lipase C, hepatic type)
- LIPE (lipase E, hormone sensitive type)
- LIPF (lipase F, gastric type)
- LIPG (lipase G, endothelial type)
- LPL (lipoprotein lipase)
- MGLL (monoglyceride lipase)
- MOGAT1 (monoacylglycerol O-acyltransferase 1)
- MOGAT2 (monoacylglycerol O-acyltransferase 2)
- MOGAT3 (monoacylglycerol O-acyltransferase 3)
- MTTP (microsomal triglyceride transfer protein)
- P4HB (prolyl 4-hydroxylase subunit beta)
- PLB1 (phospholipase B1)
- PNLIP (pancreatic lipase)
- PNLIPRP1 (pancreatic lipase related protein 1)
- PNLIPRP2 (pancreatic lipase related protein 2 (gene/pseudogene))
- PNPLA3 (patatin like domain 3, 1-acylglycerol-3-phosphate O-acyltransferase)
- PNPLA4 (patatin like domain 4, phospholipase and triacylglycerol lipase)
- SLC27A1 (solute carrier family 27 member 1)

Link: http://www.hmdb.ca/metabolites/HMDB49313
